# NONHSAG004572

Organism: Homo sapiens
Source: miEAA, NPInter precursor

microRNAs (2):
hsa-mir-411 hsa-mir-137
